Loose stool
Homo sapiens, DisGeNET, all sources

UMLS: C2129214
Class: Sign or Symptom

Score below 0.1, mostly text-mined (8):
CORT, ERBB2, IL1B, SST, TFF3, SLC17A5, ADGRV1, TPH2
